cumulus of secondary follicle
Mus musculus, Alliance of Genome Resources curated wild-type expression

Identifier: EMAPA:29868
Parent terms: part of follicle cell of secondary follicle
Aspect: anatomical structure

Genes expressed here (1):
- Hsd17b1 (hydroxysteroid (17-beta) dehydrogenase 1): (TS28, RNA in situ) PMID:10650959
